# Arrhythmogenic right ventricular cardiomyopathy

Organism: Homo sapiens
Source: miEAA, KEGG mature

microRNAs (984):
hsa-let-7a-3p, hsa-let-7a-5p, hsa-let-7b-3p, hsa-let-7b-5p, hsa-let-7c-5p, hsa-let-7d-5p, hsa-let-7e-5p, hsa-let-7f-1-3p, hsa-let-7f-2-3p, hsa-let-7f-5p, hsa-let-7g-5p, hsa-let-7i-3p, hsa-let-7i-5p, hsa-miR-1-3p, hsa-miR-1-5p, hsa-miR-100-5p, hsa-miR-101-3p, hsa-miR-103a-3p, hsa-miR-106a-5p, hsa-miR-106b-5p, hsa-miR-107, hsa-miR-10a-5p, hsa-miR-10b-3p, hsa-miR-10b-5p, hsa-miR-1180-3p,
hsa-miR-1185-1-3p, hsa-miR-1185-2-3p, hsa-miR-1200, hsa-miR-1202, hsa-miR-1225-3p, hsa-miR-1226-3p, hsa-miR-1227-3p, hsa-miR-1229-3p, hsa-miR-122b-5p, hsa-miR-1233-3p, hsa-miR-1234-3p, hsa-miR-1236-3p, hsa-miR-1237-3p, hsa-miR-124-3p, hsa-miR-1244, hsa-miR-1245a, hsa-miR-1247-3p, hsa-miR-1248, hsa-miR-1249-5p, hsa-miR-1255a, hsa-miR-1255b-5p, hsa-miR-125a-3p, hsa-miR-125b-1-3p, hsa-miR-125b-5p, hsa-miR-126-5p,
hsa-miR-1269a, hsa-miR-1269b, hsa-miR-127-5p, hsa-miR-1272, hsa-miR-1273h-5p, hsa-miR-1275, hsa-miR-1277-5p, hsa-miR-1279, hsa-miR-1287-5p, hsa-miR-1288-5p, hsa-miR-129-5p, hsa-miR-1293, hsa-miR-1294, hsa-miR-1295a, hsa-miR-1295b-3p, hsa-miR-1295b-5p, hsa-miR-1297, hsa-miR-1298-5p, hsa-miR-1303, hsa-miR-1305, hsa-miR-1307-3p, hsa-miR-130a-3p, hsa-miR-130b-3p, hsa-miR-130b-5p, hsa-miR-1321,
hsa-miR-1324, hsa-miR-133a-3p, hsa-miR-134-5p, hsa-miR-1343-5p, hsa-miR-135b-3p, hsa-miR-136-3p, hsa-miR-136-5p, hsa-miR-138-5p, hsa-miR-140-3p, hsa-miR-141-3p, hsa-miR-142-3p, hsa-miR-143-3p, hsa-miR-143-5p, hsa-miR-144-5p, hsa-miR-145-5p, hsa-miR-1468-3p, hsa-miR-146a-3p, hsa-miR-1470, hsa-miR-147a, hsa-miR-148a-3p, hsa-miR-148b-3p, hsa-miR-149-3p, hsa-miR-149-5p, hsa-miR-150-3p, hsa-miR-152-3p,
hsa-miR-152-5p, hsa-miR-153-5p, hsa-miR-154-3p, hsa-miR-155-3p, hsa-miR-155-5p, hsa-miR-15a-3p, hsa-miR-15a-5p, hsa-miR-15b-5p, hsa-miR-16-5p, hsa-miR-17-3p, hsa-miR-17-5p, hsa-miR-181a-5p, hsa-miR-182-3p, hsa-miR-182-5p, hsa-miR-1825, hsa-miR-1827, hsa-miR-183-3p, hsa-miR-183-5p, hsa-miR-185-3p, hsa-miR-185-5p, hsa-miR-186-3p, hsa-miR-186-5p, hsa-miR-188-5p, hsa-miR-18a-3p, hsa-miR-18a-5p,
hsa-miR-18b-5p, hsa-miR-190a-3p, hsa-miR-191-3p, hsa-miR-1910-5p, hsa-miR-1911-3p, hsa-miR-1912-3p, hsa-miR-192-3p, hsa-miR-192-5p, hsa-miR-193a-3p, hsa-miR-193b-3p, hsa-miR-193b-5p, hsa-miR-194-5p, hsa-miR-195-5p, hsa-miR-196a-3p, hsa-miR-196a-5p, hsa-miR-196b-5p, hsa-miR-197-3p, hsa-miR-1976, hsa-miR-199a-3p, hsa-miR-199a-5p, hsa-miR-199b-3p, hsa-miR-199b-5p, hsa-miR-19a-3p, hsa-miR-19a-5p, hsa-miR-19b-1-5p,
hsa-miR-19b-2-5p, hsa-miR-19b-3p, hsa-miR-200a-3p, hsa-miR-200a-5p, hsa-miR-200b-3p, hsa-miR-200c-3p, hsa-miR-202-3p, hsa-miR-203b-3p, hsa-miR-204-5p, hsa-miR-205-3p, hsa-miR-205-5p, hsa-miR-2052, hsa-miR-2053, hsa-miR-206, hsa-miR-208a-3p, hsa-miR-208a-5p, hsa-miR-208b-3p, hsa-miR-208b-5p, hsa-miR-20a-5p, hsa-miR-20b-5p, hsa-miR-21-5p, hsa-miR-211-5p, hsa-miR-2110, hsa-miR-2113, hsa-miR-2114-3p,
hsa-miR-2114-5p, hsa-miR-2117, hsa-miR-214-3p, hsa-miR-215-3p, hsa-miR-215-5p, hsa-miR-216a-5p, hsa-miR-216b-3p, hsa-miR-217-5p, hsa-miR-218-5p, hsa-miR-22-3p, hsa-miR-221-3p, hsa-miR-221-5p, hsa-miR-222-3p, hsa-miR-222-5p, hsa-miR-223-3p, hsa-miR-223-5p, hsa-miR-224-5p, hsa-miR-2278, hsa-miR-23a-3p, hsa-miR-23a-5p, hsa-miR-23b-3p, hsa-miR-24-3p, hsa-miR-2467-5p, hsa-miR-25-3p, hsa-miR-2682-5p,
hsa-miR-26a-1-3p, hsa-miR-26a-5p, hsa-miR-26b-3p, hsa-miR-26b-5p, hsa-miR-27b-5p, hsa-miR-296-3p, hsa-miR-297, hsa-miR-298, hsa-miR-29a-3p, hsa-miR-29b-3p, hsa-miR-29c-3p, hsa-miR-300, hsa-miR-301a-3p, hsa-miR-301b-3p, hsa-miR-302a-3p, hsa-miR-302b-3p, hsa-miR-302b-5p, hsa-miR-302c-3p, hsa-miR-302d-3p, hsa-miR-302d-5p, hsa-miR-302e, hsa-miR-302f, hsa-miR-3065-3p, hsa-miR-3065-5p, hsa-miR-30a-3p,
hsa-miR-30a-5p, hsa-miR-30b-3p, hsa-miR-30b-5p, hsa-miR-30c-1-3p, hsa-miR-30c-2-3p, hsa-miR-30c-5p, hsa-miR-30d-3p, hsa-miR-30d-5p, hsa-miR-30e-3p, hsa-miR-30e-5p, hsa-miR-31-5p, hsa-miR-3117-3p, hsa-miR-3119, hsa-miR-3120-5p, hsa-miR-3121-5p, hsa-miR-3122, hsa-miR-3123, hsa-miR-3124-3p, hsa-miR-3126-3p, hsa-miR-3130-5p, hsa-miR-3133, hsa-miR-3135a, hsa-miR-3140-5p, hsa-miR-3144-3p, hsa-miR-3147,
hsa-miR-3148, hsa-miR-3150a-3p, hsa-miR-3150b-3p, hsa-miR-3151-5p, hsa-miR-3152-3p, hsa-miR-3153, hsa-miR-3157-3p, hsa-miR-3161, hsa-miR-3162-3p, hsa-miR-3162-5p, hsa-miR-3163, hsa-miR-3169, hsa-miR-3170, hsa-miR-3171, hsa-miR-3173-3p, hsa-miR-3175, hsa-miR-3176, hsa-miR-3182, hsa-miR-3183, hsa-miR-3185, hsa-miR-3187-3p, hsa-miR-3188, hsa-miR-3190-5p, hsa-miR-3194-5p, hsa-miR-3199,
hsa-miR-32-3p, hsa-miR-32-5p, hsa-miR-3202, hsa-miR-320a-3p, hsa-miR-320e, hsa-miR-324-5p, hsa-miR-326, hsa-miR-328-5p, hsa-miR-329-3p, hsa-miR-329-5p, hsa-miR-330-5p, hsa-miR-331-3p, hsa-miR-335-3p, hsa-miR-335-5p, hsa-miR-338-3p, hsa-miR-33a-3p, hsa-miR-33a-5p, hsa-miR-33b-5p, hsa-miR-340-5p, hsa-miR-342-3p, hsa-miR-34a-3p, hsa-miR-34a-5p, hsa-miR-34b-3p, hsa-miR-34b-5p, hsa-miR-34c-3p,
hsa-miR-34c-5p, hsa-miR-3529-3p, hsa-miR-3606-3p, hsa-miR-3609, hsa-miR-361-5p, hsa-miR-3611, hsa-miR-3612, hsa-miR-3613-3p, hsa-miR-3614-5p, hsa-miR-3615, hsa-miR-3617-5p, hsa-miR-362-3p, hsa-miR-3622a-5p, hsa-miR-3622b-5p, hsa-miR-363-3p, hsa-miR-363-5p, hsa-miR-3650, hsa-miR-3652, hsa-miR-3658, hsa-miR-3659, hsa-miR-365a-5p, hsa-miR-365b-5p, hsa-miR-3661, hsa-miR-3663-5p, hsa-miR-3664-3p,
hsa-miR-3666, hsa-miR-367-3p, hsa-miR-3679-3p, hsa-miR-3680-3p, hsa-miR-3682-3p, hsa-miR-3685, hsa-miR-3688-5p, hsa-miR-3689a-3p, hsa-miR-3689b-3p, hsa-miR-3689c, hsa-miR-3690, hsa-miR-370-3p, hsa-miR-371a-5p, hsa-miR-371b-5p, hsa-miR-372-3p, hsa-miR-372-5p, hsa-miR-373-3p, hsa-miR-373-5p, hsa-miR-375-3p, hsa-miR-376a-3p, hsa-miR-376a-5p, hsa-miR-376b-3p, hsa-miR-378a-3p, hsa-miR-378a-5p, hsa-miR-378b,
hsa-miR-378c, hsa-miR-378d, hsa-miR-378e, hsa-miR-378f, hsa-miR-378h, hsa-miR-378i, hsa-miR-381-3p, hsa-miR-382-3p, hsa-miR-383-3p, hsa-miR-384, hsa-miR-3910, hsa-miR-3912-3p, hsa-miR-3913-5p, hsa-miR-3919, hsa-miR-3922-3p, hsa-miR-3924, hsa-miR-3925-5p, hsa-miR-3926, hsa-miR-3929, hsa-miR-3934-5p, hsa-miR-3938, hsa-miR-3941, hsa-miR-3972, hsa-miR-3973, hsa-miR-3975,
hsa-miR-3976, hsa-miR-3978, hsa-miR-409-3p, hsa-miR-410-3p, hsa-miR-411-5p, hsa-miR-412-3p, hsa-miR-421, hsa-miR-422a, hsa-miR-423-5p, hsa-miR-424-5p, hsa-miR-4252, hsa-miR-4254, hsa-miR-4255, hsa-miR-4257, hsa-miR-4258, hsa-miR-4260, hsa-miR-4263, hsa-miR-4266, hsa-miR-4267, hsa-miR-4270, hsa-miR-4271, hsa-miR-4273, hsa-miR-4279, hsa-miR-4282, hsa-miR-4283,
hsa-miR-4284, hsa-miR-4289, hsa-miR-429, hsa-miR-4292, hsa-miR-4295, hsa-miR-4300, hsa-miR-4302, hsa-miR-4307, hsa-miR-4308, hsa-miR-4316, hsa-miR-432-3p, hsa-miR-4324, hsa-miR-4325, hsa-miR-4328, hsa-miR-4418, hsa-miR-4423-3p, hsa-miR-4425, hsa-miR-4430, hsa-miR-4433a-3p, hsa-miR-4435, hsa-miR-4438, hsa-miR-4441, hsa-miR-4446-5p, hsa-miR-4450, hsa-miR-4452,
hsa-miR-4455, hsa-miR-4457, hsa-miR-4458, hsa-miR-4464, hsa-miR-4465, hsa-miR-4468, hsa-miR-4469, hsa-miR-4470, hsa-miR-4474-3p, hsa-miR-4477a, hsa-miR-4478, hsa-miR-4480, hsa-miR-4482-5p, hsa-miR-4483, hsa-miR-4484, hsa-miR-4487, hsa-miR-4489, hsa-miR-4492, hsa-miR-4493, hsa-miR-4495, hsa-miR-4498, hsa-miR-449a, hsa-miR-449b-5p, hsa-miR-449c-5p, hsa-miR-4500,
hsa-miR-4501, hsa-miR-4505, hsa-miR-4506, hsa-miR-450a-1-3p, hsa-miR-450a-2-3p, hsa-miR-450b-5p, hsa-miR-4510, hsa-miR-4511, hsa-miR-452-3p, hsa-miR-452-5p, hsa-miR-4521, hsa-miR-4524b-3p, hsa-miR-4525, hsa-miR-4529-3p, hsa-miR-4539, hsa-miR-454-3p, hsa-miR-455-3p, hsa-miR-4635, hsa-miR-4639-3p, hsa-miR-4642, hsa-miR-4649-3p, hsa-miR-4652-3p, hsa-miR-4658, hsa-miR-466, hsa-miR-4665-3p,
hsa-miR-4665-5p, hsa-miR-4666a-3p, hsa-miR-4667-3p, hsa-miR-4668-3p, hsa-miR-4668-5p, hsa-miR-4672, hsa-miR-4676-5p, hsa-miR-4680-3p, hsa-miR-4680-5p, hsa-miR-4683, hsa-miR-4688, hsa-miR-4694-5p, hsa-miR-4695-5p, hsa-miR-4697-3p, hsa-miR-4698, hsa-miR-4699-3p, hsa-miR-4699-5p, hsa-miR-4701-5p, hsa-miR-4709-3p, hsa-miR-4716-3p, hsa-miR-4717-5p, hsa-miR-4720-3p, hsa-miR-4720-5p, hsa-miR-4722-3p, hsa-miR-4722-5p,
hsa-miR-4723-3p, hsa-miR-4723-5p, hsa-miR-4725-3p, hsa-miR-4728-3p, hsa-miR-4728-5p, hsa-miR-4729, hsa-miR-4731-3p, hsa-miR-4731-5p, hsa-miR-4733-3p, hsa-miR-4733-5p, hsa-miR-4735-3p, hsa-miR-4735-5p, hsa-miR-4739, hsa-miR-4740-3p, hsa-miR-4743-3p, hsa-miR-4747-5p, hsa-miR-4748, hsa-miR-4749-3p, hsa-miR-4753-3p, hsa-miR-4753-5p, hsa-miR-4755-3p, hsa-miR-4755-5p, hsa-miR-4756-5p, hsa-miR-4759, hsa-miR-4761-5p,
hsa-miR-4765, hsa-miR-4766-5p, hsa-miR-4768-3p, hsa-miR-4768-5p, hsa-miR-4775, hsa-miR-4776-3p, hsa-miR-4779, hsa-miR-4780, hsa-miR-4781-5p, hsa-miR-4784, hsa-miR-4786-3p, hsa-miR-4789-3p, hsa-miR-4789-5p, hsa-miR-4793-3p, hsa-miR-4796-3p, hsa-miR-4799-3p, hsa-miR-4799-5p, hsa-miR-4801, hsa-miR-4804-3p, hsa-miR-483-5p, hsa-miR-484, hsa-miR-485-3p, hsa-miR-485-5p, hsa-miR-486-3p, hsa-miR-487a-3p,
hsa-miR-493-3p, hsa-miR-493-5p, hsa-miR-494-3p, hsa-miR-497-5p, hsa-miR-5000-5p, hsa-miR-5001-3p, hsa-miR-5001-5p, hsa-miR-5004-3p, hsa-miR-5006-3p, hsa-miR-5006-5p, hsa-miR-5008-5p, hsa-miR-5009-5p, hsa-miR-500a-5p, hsa-miR-500b-3p, hsa-miR-501-5p, hsa-miR-5010-3p, hsa-miR-5010-5p, hsa-miR-5011-5p, hsa-miR-505-3p, hsa-miR-506-3p, hsa-miR-506-5p, hsa-miR-507, hsa-miR-509-3-5p, hsa-miR-509-5p, hsa-miR-5094,
hsa-miR-510-3p, hsa-miR-510-5p, hsa-miR-5100, hsa-miR-511-3p, hsa-miR-511-5p, hsa-miR-512-3p, hsa-miR-512-5p, hsa-miR-513a-3p, hsa-miR-513c-3p, hsa-miR-513c-5p, hsa-miR-514b-5p, hsa-miR-515-5p, hsa-miR-517-5p, hsa-miR-518d-5p, hsa-miR-518e-5p, hsa-miR-518f-5p, hsa-miR-5193, hsa-miR-5195-3p, hsa-miR-5196-5p, hsa-miR-519a-3p, hsa-miR-519a-5p, hsa-miR-519b-3p, hsa-miR-519b-5p, hsa-miR-519c-3p, hsa-miR-519c-5p,
hsa-miR-519d-3p, hsa-miR-519d-5p, hsa-miR-519e-5p, hsa-miR-520a-3p, hsa-miR-520b-3p, hsa-miR-520c-3p, hsa-miR-520c-5p, hsa-miR-520d-3p, hsa-miR-520d-5p, hsa-miR-520e-3p, hsa-miR-520f-3p, hsa-miR-520g-3p, hsa-miR-520g-5p, hsa-miR-520h, hsa-miR-522-5p, hsa-miR-523-5p, hsa-miR-524-3p, hsa-miR-524-5p, hsa-miR-525-3p, hsa-miR-526a-5p, hsa-miR-526b-3p, hsa-miR-526b-5p, hsa-miR-532-3p, hsa-miR-539-3p, hsa-miR-539-5p,
hsa-miR-544a, hsa-miR-544b, hsa-miR-548a-3p, hsa-miR-548a-5p, hsa-miR-548aa, hsa-miR-548ab, hsa-miR-548ac, hsa-miR-548ad-5p, hsa-miR-548ae-3p, hsa-miR-548ae-5p, hsa-miR-548ah-3p, hsa-miR-548ah-5p, hsa-miR-548aj-3p, hsa-miR-548aj-5p, hsa-miR-548ak, hsa-miR-548am-3p, hsa-miR-548am-5p, hsa-miR-548ap-3p, hsa-miR-548ap-5p, hsa-miR-548aq-3p, hsa-miR-548aq-5p, hsa-miR-548ar-3p, hsa-miR-548ar-5p, hsa-miR-548as-3p, hsa-miR-548as-5p,
hsa-miR-548at-3p, hsa-miR-548at-5p, hsa-miR-548au-5p, hsa-miR-548aw, hsa-miR-548ay-3p, hsa-miR-548ay-5p, hsa-miR-548az-3p, hsa-miR-548az-5p, hsa-miR-548b-5p, hsa-miR-548bb-3p, hsa-miR-548bb-5p, hsa-miR-548c-3p, hsa-miR-548c-5p, hsa-miR-548d-3p, hsa-miR-548d-5p, hsa-miR-548e-3p, hsa-miR-548f-3p, hsa-miR-548f-5p, hsa-miR-548g-5p, hsa-miR-548h-3p, hsa-miR-548h-5p, hsa-miR-548i, hsa-miR-548j-3p, hsa-miR-548j-5p, hsa-miR-548l,
hsa-miR-548n, hsa-miR-548o-5p, hsa-miR-548s, hsa-miR-548t-3p, hsa-miR-548t-5p, hsa-miR-548u, hsa-miR-548w, hsa-miR-548x-3p, hsa-miR-548x-5p, hsa-miR-548y, hsa-miR-548z, hsa-miR-556-3p, hsa-miR-557, hsa-miR-5572, hsa-miR-5582-3p, hsa-miR-5582-5p, hsa-miR-5585-3p, hsa-miR-5585-5p, hsa-miR-5586-3p, hsa-miR-5588-5p, hsa-miR-5589-3p, hsa-miR-559, hsa-miR-5591-5p, hsa-miR-561-3p, hsa-miR-567,
hsa-miR-568, hsa-miR-5680, hsa-miR-5681a, hsa-miR-5690, hsa-miR-5693, hsa-miR-5695, hsa-miR-5698, hsa-miR-5699-5p, hsa-miR-5700, hsa-miR-5702, hsa-miR-5704, hsa-miR-574-5p, hsa-miR-575, hsa-miR-576-5p, hsa-miR-578, hsa-miR-5787, hsa-miR-580-3p, hsa-miR-580-5p, hsa-miR-587, hsa-miR-588, hsa-miR-589-3p, hsa-miR-590-3p, hsa-miR-590-5p, hsa-miR-595, hsa-miR-597-3p,
hsa-miR-599, hsa-miR-603, hsa-miR-604, hsa-miR-605-3p, hsa-miR-605-5p, hsa-miR-607, hsa-miR-6072, hsa-miR-6074, hsa-miR-6089, hsa-miR-6124, hsa-miR-6126, hsa-miR-6127, hsa-miR-6129, hsa-miR-6130, hsa-miR-6131, hsa-miR-6133, hsa-miR-6134, hsa-miR-615-3p, hsa-miR-616-5p, hsa-miR-621, hsa-miR-623, hsa-miR-624-3p, hsa-miR-625-5p, hsa-miR-626, hsa-miR-627-3p,
hsa-miR-629-5p, hsa-miR-631, hsa-miR-633, hsa-miR-636, hsa-miR-640, hsa-miR-641, hsa-miR-644a, hsa-miR-647, hsa-miR-648, hsa-miR-649, hsa-miR-6499-3p, hsa-miR-650, hsa-miR-6500-3p, hsa-miR-6503-3p, hsa-miR-6504-3p, hsa-miR-6507-3p, hsa-miR-6507-5p, hsa-miR-651-3p, hsa-miR-651-5p, hsa-miR-6510-3p, hsa-miR-6513-3p, hsa-miR-6513-5p, hsa-miR-6514-3p, hsa-miR-6515-3p, hsa-miR-6516-3p,
hsa-miR-652-3p, hsa-miR-652-5p, hsa-miR-656-3p, hsa-miR-660-3p, hsa-miR-664a-3p, hsa-miR-665, hsa-miR-671-5p, hsa-miR-6721-5p, hsa-miR-6726-5p, hsa-miR-6727-3p, hsa-miR-6729-3p, hsa-miR-6731-5p, hsa-miR-6732-5p, hsa-miR-6733-5p, hsa-miR-6738-3p, hsa-miR-6739-5p, hsa-miR-6740-3p, hsa-miR-6740-5p, hsa-miR-6743-5p, hsa-miR-6744-5p, hsa-miR-6745, hsa-miR-6747-3p, hsa-miR-6749-3p, hsa-miR-6751-5p, hsa-miR-6752-5p,
hsa-miR-6754-5p, hsa-miR-6756-5p, hsa-miR-6757-5p, hsa-miR-6758-3p, hsa-miR-6759-3p, hsa-miR-6760-3p, hsa-miR-6760-5p, hsa-miR-6762-3p, hsa-miR-6763-5p, hsa-miR-6766-3p, hsa-miR-6766-5p, hsa-miR-6768-3p, hsa-miR-6769a-3p, hsa-miR-6769b-3p, hsa-miR-6772-5p, hsa-miR-6774-5p, hsa-miR-6778-3p, hsa-miR-6778-5p, hsa-miR-6779-5p, hsa-miR-6780a-3p, hsa-miR-6780a-5p, hsa-miR-6780b-3p, hsa-miR-6780b-5p, hsa-miR-6785-5p, hsa-miR-6787-3p,
hsa-miR-6788-5p, hsa-miR-6790-3p, hsa-miR-6790-5p, hsa-miR-6791-3p, hsa-miR-6791-5p, hsa-miR-6794-3p, hsa-miR-6794-5p, hsa-miR-6795-3p, hsa-miR-6795-5p, hsa-miR-6797-5p, hsa-miR-6799-5p, hsa-miR-6803-3p, hsa-miR-6803-5p, hsa-miR-6804-5p, hsa-miR-6807-3p, hsa-miR-6807-5p, hsa-miR-6808-5p, hsa-miR-6809-3p, hsa-miR-6810-5p, hsa-miR-6814-5p, hsa-miR-6817-3p, hsa-miR-6818-5p, hsa-miR-6819-3p, hsa-miR-6821-3p, hsa-miR-6822-3p,
hsa-miR-6825-5p, hsa-miR-6826-3p, hsa-miR-6829-3p, hsa-miR-6830-3p, hsa-miR-6832-3p, hsa-miR-6832-5p, hsa-miR-6833-3p, hsa-miR-6836-3p, hsa-miR-6838-5p, hsa-miR-6839-3p, hsa-miR-6840-3p, hsa-miR-6842-3p, hsa-miR-6842-5p, hsa-miR-6843-3p, hsa-miR-6844, hsa-miR-6845-3p, hsa-miR-6846-3p, hsa-miR-6847-5p, hsa-miR-6848-3p, hsa-miR-6849-3p, hsa-miR-6855-5p, hsa-miR-6857-5p, hsa-miR-6865-3p, hsa-miR-6867-5p, hsa-miR-6868-3p,
hsa-miR-6868-5p, hsa-miR-6870-3p, hsa-miR-6870-5p, hsa-miR-6872-3p, hsa-miR-6873-3p, hsa-miR-6876-3p, hsa-miR-6877-3p, hsa-miR-6881-3p, hsa-miR-6883-5p, hsa-miR-6884-3p, hsa-miR-6884-5p, hsa-miR-6885-3p, hsa-miR-6886-3p, hsa-miR-6887-3p, hsa-miR-6887-5p, hsa-miR-6888-3p, hsa-miR-6888-5p, hsa-miR-6890-5p, hsa-miR-6891-3p, hsa-miR-6891-5p, hsa-miR-6892-3p, hsa-miR-6893-5p, hsa-miR-6894-3p, hsa-miR-6894-5p, hsa-miR-6895-3p,
hsa-miR-7-1-3p, hsa-miR-7-2-3p, hsa-miR-7-5p, hsa-miR-7106-3p, hsa-miR-7106-5p, hsa-miR-7107-5p, hsa-miR-7108-3p, hsa-miR-7108-5p, hsa-miR-7109-3p, hsa-miR-7109-5p, hsa-miR-7110-3p, hsa-miR-7110-5p, hsa-miR-7111-3p, hsa-miR-7111-5p, hsa-miR-7151-3p, hsa-miR-7156-5p, hsa-miR-7158-3p, hsa-miR-7159-5p, hsa-miR-7160-5p, hsa-miR-7161-5p, hsa-miR-7162-3p, hsa-miR-744-5p, hsa-miR-7515, hsa-miR-758-5p, hsa-miR-759,
hsa-miR-760, hsa-miR-762, hsa-miR-764, hsa-miR-765, hsa-miR-766-5p, hsa-miR-769-3p, hsa-miR-769-5p, hsa-miR-7703, hsa-miR-7845-5p, hsa-miR-7849-3p, hsa-miR-7854-3p, hsa-miR-7977, hsa-miR-8052, hsa-miR-8057, hsa-miR-8058, hsa-miR-8062, hsa-miR-8063, hsa-miR-8064, hsa-miR-8068, hsa-miR-8069, hsa-miR-8073, hsa-miR-8075, hsa-miR-8079, hsa-miR-8080, hsa-miR-8083,
hsa-miR-8085, hsa-miR-8087, hsa-miR-8485, hsa-miR-873-5p, hsa-miR-874-3p, hsa-miR-874-5p, hsa-miR-875-5p, hsa-miR-877-3p, hsa-miR-877-5p, hsa-miR-885-5p, hsa-miR-887-5p, hsa-miR-891a-3p, hsa-miR-891b, hsa-miR-892b, hsa-miR-9-3p, hsa-miR-9-5p, hsa-miR-920, hsa-miR-92a-1-5p, hsa-miR-92a-3p, hsa-miR-92b-3p, hsa-miR-92b-5p, hsa-miR-93-3p, hsa-miR-93-5p, hsa-miR-935, hsa-miR-937-5p,
hsa-miR-938, hsa-miR-939-5p, hsa-miR-940, hsa-miR-944, hsa-miR-95-5p, hsa-miR-98-3p, hsa-miR-98-5p, hsa-miR-99b-3p, hsa-miR-99b-5p
